microRNA set: membrane lipid catabolic process (GO:0046466)
Species: Homo sapiens
Database: miEAA, GO Annotations indirect mature

microRNAs (50):
hsa-let-7a-5p, hsa-miR-100-5p, hsa-miR-106a-5p, hsa-miR-124-3p, hsa-miR-1302, hsa-miR-141-3p, hsa-miR-148a-5p, hsa-miR-148b-5p, hsa-miR-155-5p, hsa-miR-181a-2-3p, hsa-miR-187-5p, hsa-miR-1911-3p, hsa-miR-1913, hsa-miR-200a-3p, hsa-miR-200c-5p, hsa-miR-204-3p, hsa-miR-208a-5p, hsa-miR-208b-5p, hsa-miR-221-3p, hsa-miR-27a-3p, hsa-miR-27b-3p, hsa-miR-30a-5p, hsa-miR-3148, hsa-miR-3192-5p, hsa-miR-324-3p,
hsa-miR-340-3p, hsa-miR-340-5p, hsa-miR-3976, hsa-miR-4298, hsa-miR-4313, hsa-miR-4314, hsa-miR-4484, hsa-miR-4646-5p, hsa-miR-5007-5p, hsa-miR-511-5p, hsa-miR-513a-5p, hsa-miR-548an, hsa-miR-548e-5p, hsa-miR-619-5p, hsa-miR-627-3p, hsa-miR-6506-5p, hsa-miR-6509-3p, hsa-miR-6753-5p, hsa-miR-6760-3p, hsa-miR-6768-3p, hsa-miR-6830-3p, hsa-miR-6874-3p, hsa-miR-6885-3p, hsa-miR-99a-5p, hsa-miR-99b-5p
